Organism: Homo sapiens
Source: miEAA, miRPathDB GO Biological process mature

microRNAs (2):
hsa-miR-101-3p hsa-miR-200a-3p

microRNA set: oviduct development
